melanocyte - Large Intestine
Homo sapiens, Enrichr library HuBMAP ASCTplusB augmented 2022

Set type: marker genes of a cell type
Resource: https://hubmapconsortium.github.io/ccf-asct-reporter/

Genes (104):
RP11-274E6.1 RP11-281O15.7 RP11-292B8.2 RP11-28P17.3 RP11-293K19.1 RP11-293G6__B.8 RP11-271K11.6 RP11-272P10.3 RP11-274J15.2 RP11-293I14.2 MLANA RP11-290P14.2 RP11-281O15.5 RP11-281P11.1 RP11-288H12.3 RP11-274B21.2 RP11-294C11.10 RP11-290I21.2 S100B RP11-288C17.1 RP11-290O12.1 RP11-270L13.1 RP11-289A15.1 RP11-287J9.1 RP11-293F5.8
RP11-282M16.1 RP11-281B1.2 RP11-292K15.2 RP11-286H14.1 RP11-281O15.2 RP11-290L1.4 RP11-274B21.5 RP11-289I10.2 RP11-286B5.1 RP11-274E7.1 RP11-294C11.11 RP11-271K11.1 RP11-292K15.1 RP11-291O7.1 RP11-291L19.1 RP11-28O3.1 RP11-270C12.3 RP11-290L7.3 SOX10 RP11-288G3.4 RP11-285A15.1 RP11-290L1.7 RP11-274B21.12 RP11-270B14.1 RP11-288E14.2
RP11-287F9.1 RP11-272G22.3 RP11-287D1.3 RP11-290H9.2 RP11-28B23.1 RP11-282M24.1 RP11-293B20.2 RP11-290D2.5 RP11-286H14.4 RP11-274E7.2 RP11-270M14.1 RP11-291H24.1 RP11-272L13.2 RP11-293A21.2 RP11-285M22.2 RP11-294C11.3 RP11-286N22.8 RP11-289E15.1 RP11-284B18.3 RP11-293D9.2 RP11-281J9.1 RP11-283C24.2 BID RP11-272J7.6 RP11-274B21.1
RP11-274B18.3 RP11-288C17.3 RP11-291L22.9 RP11-290L1.6 RP11-271K11.5 RP11-293B7.1 RP11-294C11.1 RP11-288K12.1 RP11-292I17.1 RP11-281H11.2 RP11-288G3.3 RP11-284L19.1 RP11-273P3.1 RP11-274B21.4 RP11-270F18.2 RP11-289K10.1 RP11-274B21.3 RP11-288D15.1 RP11-272M24.2 RP11-284H12.1 RP11-272G22.1 RP11-274B21.13 RP11-272L13.4 RP11-291C6.1 RP11-289I10.3
RP11-286H14.2 RP11-271C24.3 RP11-290L7.5 RP11-272G22.2
